Organism: Mus musculus
Source: Enrichr library Allen Brain Atlas
Set type: genes expressed above or below the brain average in a brain structure
Resource: http://www.brain-map.org/

Up-regulated or higher (301):
Cyp2r1, Zfp217, Cbx4, Sema6a, Ddhd1, Chst2, LHFP, Tlcd4, Rims2, Fzd10, Cdk18, Hrh3, Atp11a, Elmo1, Gbe1, Flnb, Bloc1s1, Tent4b, Marco, Slitrk6, Septin10, Cnksr3, Cacna1g, Tspan33, Paqr8,
Kcnj13, Ociad2, Fam20c, C9ORF142, Prox1, Prc1, Fabp1, Tmem163, Lrp10, Pcdhgc3, Cacnb2, Rims3, Ptpn3, Txnrd1, Cacna1c, Lsm6, Timp3, Zic1, Atrx, Abhd12b, Tnc, Necab1, Avpi1, Rspo1, Plcb4,
Epn3, Ankrd34c, Unkl, Pcdha5, Bok, Cntn5, Socs6, Eml1, Dpy19l2, Clvs2, Ier3, Nherf1, Mrps28, Chrna4, Ptpn4, Rbfox1, Tbc1d2b, Zmat4, Syt9, Ppp2r5d, Fam110b, Adra2b, Ctnnb1, Nt5dc3, B4galt5,
Pard6a, Hlf, Pdp1, Kcnd3, Pcp4, Mgst2, Adamts19, Gabra4, Zswim2, Iah1, Kcnj12, Rcsd1, Prkch, Spon1, Secisbp2l, Esyt2, Acsl3, Stxbp4, Chst11, Smad1, Oxsr1, Phlpp1, Nrip3, Dcakd, Plekha7,
Arl3, Vav3, Olr1, Pakap, Zap70, Xylt2, Myo1b, Derl1, Orc2, Or6n1, Prkg2, Dusp19, Rgs8, Rasgef1b, Dhx35, Gdpd5, Rasl11a, Rnf220, Xkr9, SLC35E2B, Tmem131, Il5, Iyd, Cacng5, Cntn6,
Tmprss3, Mrgprd, Ttc19, Or14j1, L1cam, Atp10a, Phactr2, Opn3, Spry4, Pcnp, Ddah1, Sh3d19, Irs2, Arid5b, Rttn, Adamts17, Txndc2, Myo5c, Ntaq1, Ube2e3, Gtsf1, Grid2ip, Drd3, Creg1, Usp21,
Gss, Rhobtb3, Tecta, Nr3c1, Adarb1, UTP14C, Adarb2, Meox2, Kdm3b, Gabrb2, Samd5, Epha8, Sash1, Hpx, Cwh43, Megf9, Irf8, Tmem41a, Cpsf3, Grk5, Rab11a, Pdcd1, Id4, Mrpl51, Wnk2,
Gtf2ird1, Rora, Ccdc134, Igf1r, Ramp3, Nudt15, Slitrk3, Lef1, Trpm6, Glod5, Prr11, Heg1, Leng9, Tspan14, Oc90, Chrnb2, Rbms1, Sptlc2, Cntn4, Aldh3b1, Tafa4, Nin, Cdyl, Zdhhc22, Tgds,
Retreg1, Galnt17, Fryl, Sfmbt1, Ccm2, Pou5f2, Nfatc1, Cdkl1, Scai, C8ORF76, Trpc3, Mgat5b, Kcnip4, Il15ra, Chst8, Extl3, Fam89a, Rorb, KIAA0355, Spock3, Plekhg1, Irag1, C16ORF96, C1ORF174, Lypd6,
Apbb2, Far2, Shisal1, Ybey, Adgra1, Tln2, Sun2, C1ORF177, Zfp804a, Gpr12, Ogfrl1, Rgs16, Epha1, Cit, Zfp689, Agfg1, Lrtm2, Ntng1, Gjc1, Arsj, Vangl1, Mob1a, Sdk2, Tiam1, Prkcd,
Akap10, Ces5a, Matcap1, Gba2, Kitl, St3gal4, Trim39, Gabrd, Otx2, Inpp4b, Ccdc136, Amotl1, Inpp5a, Shc3, Ppfibp1, Slc23a2, Slc25a37, Tiparp, Lrrtm1, Ppp4r4, Rab4a, Osbpl5, Rbpjl, Rell1, Slc11a1,
Clmn, Snx29, Anapc7, Grm1, Gkn2, Afap1, Tcf7l2, Arsa, Kcnc2, Fem1c, TP63, Ctnnd1, Eml3, Coro2a, Wwtr1, Chml, Taf1, Slc29a1, Rab37, Setd7, Wnt4, Plpp4, Fhdc1, Gbx2, Ero1b,
Rit1

Down-regulated or lower (300):
Fscn2, Pard3, Ppm1d, Otp, Ngef, Hspa14, Slc6a3, Rftn1, Tbata, Ripor3, Csk, Cpa1, Mybph, Trmt9b, Dab1, Stac2, Cmbl, Utrn, Gpr37, Serpina12, Ppip5k2, Ap1g2, Sftpc, Gpr171, Hnmt,
Gad1, Crhr1, Pold2, Rps7, Vars2, Slc16a4, Rwdd2a, Krt7, Polr2b, Clec1b, Crh, B4galt6, Atp8a1, Rps12, Ppm1m, Lrrc66, Muc6, Vpreb3, Sorcs1, Dlx1, Col6a2, Tmeff1, Kcnc4, Cdkn2c, Mrpl35,
Trpc7, Rimklb, Gad2, Dok5, Tmem125, Frrs1, Srgap3, Tpbg, Slc27a2, Ccdc39, Erap1, Arl4a, Slc5a7, Pde1c, Pipox, Dcbld1, Kcnv2, Dgkb, Eddm3b, Arfip1, ZNF705A, Slc26a8, Lmo2, Mtbp, Hcrtr1,
Fosl2, Antxr1, Doc2a, Golga7b, Rps19, Gmfb, Fhl5, Hepacam, Ppil1, Insyn2a, Parm1, Rcan1, OR2T8, Asl, Penk, Lias, Ido1, Hpcal1, Col11a1, Zdhhc20, Nfil3, Sgpp1, Psd, Fgf15, Kifc1,
Cmtm4, Slc38a4, Serpini1, C19ORF60, Reln, Best2, Clptm1l, Psme1, Gins4, Zg16, Iqsec3, Slc32a1, Coq4, Sdr16c5, Fxyd6, Spag1, Proc, Gna15, Tmed4, Pbx3, Cnr2, Adcy7, Trdn, Mthfd2, Dlx2,
Sema3a, Zfyve16, Gtf2h2, Sgcd, KIAA0895, Art5, Izumo1r, Me2, Lair1, Pcsk1, Slc5a3, Mlxipl, Grxcr2, Bpifa3, Dsc3, Hap1, Tac1, Atp2b4, Cnga2, Mc4r, Inpp5f, Tmed6, Acadl, Ebf1, Negr1,
Taf4b, Slc33a1, Ell3, Slc35f1, Atp13a3, Asf1b, Peg10, Arl5b, Grtp1, Nrap, Cnr1, Tarm1, Ppp1r7, Fuca2, Nfxl1, Prmt2, Hsd17b2, Nmur2, Hsd17b11, Oprd1, Rgs10, Nsmce1, Rtl5, Cblc, Cdh7,
Alcam, Poc5, Asphd2, Sytl5, Septin14, Ascc3, Brd8, Slc14a2, Apoc2, Serp1, Dhrs7c, Col6a1, Fhl1, Slc22a13, Esm1, Slc6a1, Tulp4, Slc36a4, Pkia, Trib2, Otof, Gpr85, Gmds, Padi4, Tmprss6,
Sspo, Asb2, Rnf213, Meis2, Stom, Slc5a11, Tle3, Ubash3b, Entpd6, Eefsec, Samd4, Kit, Neto1, Rassf8, Rab9, Trib3, Gng11, Inhbc, Itfg1, Arnt2, Clip4, Nts, Rpp25, Il2rb, Cldnd1,
Ccnb1, Gfra2, Afdn, Cygb, Retn, Lrrc69, Scg2, Syt4, Mlc1, Xirp1, Rnft2, Cd274, Art4, Prkacb, Srsf11, Elf2, Ecel1, Efhd1, Itgb6, Ssbp2, Slc19a2, Etaa1, Sardh, Clec12a, Gjd2,
Fstl5, Faim, Soat2, Creb3l3, Crtac1, Rhbdd1, Leprot, Mrpl32, Srpra, Ids, Ankrd28, Elmod1, Gtf2a2, Gucy1a1, Foxb1, Adgrl2, Radil, Slc16a6, Erbb4, Washc1, Dtnbp1, Pfkfb3, Ptafr, Nynrin, Phactr1,
Pde3b, Vmo1, Cdh18, Htra1, Sfrp1, Tle6, Mcrip2, Lifr, Vat1l, Grpr, Impa2, Dcaf17, Gucy2f, Dner, Fam76b, Ubr1, Tacr3, Col19a1, Mtfr1, Crybb1, Kcnip1, Slc68a1, Kcnk13, Prss12, Cd200r1

Gene set: central lateral nucleus
